GO term: pyridoxal kinase activity
Species: Candida albicans SC5314
Database: Gene Ontology annotations
Description: Catalysis of the reaction: ATP + pyridoxal = ADP + pyridoxal 5'-phosphate.
Identifier: GO:0008478
Parent terms: is a kinase activity; is a phosphotransferase activity, alcohol group as acceptor
Aspect: molecular function
Evidence codes: IBA biological aspect of ancestor; IEA electronic annotation

Genes annotated directly (2):
- BUD16 (putative pyridoxal kinase): enables, IEA; IBA
- CAALFM_C601750CA (putative pyridoxal kinase): enables, IEA; IBA
